autosomal dominant cerebellar ataxia, deafness and narcolepsy
Xenopus tropicalis, Alliance of Genome Resources disease annotations

An autosomal dominant cerebellar ataxia that is characterized by ataxia, sensorineal deafness, narcolepsy with cataplexy, and dementia, has material basis in mutation in the DNMT1 gene.

Identifier: DOID:0050968
Synonyms: ADCADN; cerebellar ataxia, deafness, and narcolepsy
Parent terms: is a sensorineural hearing loss; is a autosomal dominant cerebellar ataxia; is a narcolepsy
Evidence codes: IEA electronic annotation

Associated genes (1):
- dnmt1 (DNA methyltransferase 1): implicated via orthology, IEA based on DNMT1 (Hsa)
